Organism: Homo sapiens
Source: Harmonizome dataset GeneRIF Biological Term Annotations
Set type: biological term
Association: gene-biological term associations from literature-supported statements describing functions of genes
Measurement: association by literature curation

Genes (7):
- BMP8B (bone morphogenetic protein 8b)
- SCD5 (stearoyl-CoA desaturase 5)
- PLIN1 (perilipin 1)
- RHO (rhodopsin)
- PRNP (prion protein (Kanno blood group))
- SLC35A3 (solute carrier family 35 member A3)
- GDF9 (growth differentiation factor 9)

Gene set: cattle
